Organism: Homo sapiens
Source: miEAA, GO Annotations mature

microRNAs (1):
- hsa-miR-145-5p

microRNA set: regulation of ERK1 and ERK2 cascade (GO:0070372)
